Disease: atrial septal defect 4
Species: Homo sapiens
Database: GenCC gene-disease validity submissions
Identifier: MONDO:0012654

Genes (1):
- TBX20 (T-box transcription factor 20): strong (autosomal dominant, Ambry Genetics); strong (autosomal dominant, Labcorp Genetics (formerly Invitae)) PMID:15901664 PMID:17668378; strong (autosomal dominant, PanelApp Australia) PMID:17668378 PMID:19762328; definitive (autosomal dominant, G2P) PMID:17668378 PMID:19762328
